blindness
Homo sapiens, Harmonizome dataset DISEASES Text-mining Gene-Disease Association Evidence Scores

Set type: disease
Association: gene-disease associations from automated text-mining of biomedical literature
Measurement: association by text-mining

Genes (626):
NDP, RHO, RPE65, AIPL1, CFH, VEGFA, CRX, MYOC, GUCY2D, RPGRIP1, MYO7A, CEP290, RPGR, CRB1, ABCA4, WDR36, NRL, HTRA1, LCA5, ALMS1, OPTN, LRP5, INS, SRCIN1, TEX28,
TEX28P2, PDE6B, CLN3, CLN8, PLEKHA1, AKR1B1, USH1C, CLN5, ATXN7, CRYAA, PPT1, PCDH15, TULP1, OPN4, CNGB3, CLN6, CHM, PDE6C, AVPR2, CYP1B1, CRYBB2, RBP3, CDH23, CNGB1, NR2E3,
NXNL2, EFEMP1, CNGA3, NXNL1, CD4, FAM161A, SLC7A14, SLC4A5, TMCO1, CRYGC, TIMP3, ZNF469, VSX2, LAMA3, RDH12, RCVRN, CLUL1, DTHD1, NUB1, CRYBA1, NPR1, GUCY2C, CRYGD, FOXC1, GNAT2,
SIX6, TFPT, RILPL2, KLHL23, MTERF3, RLBP1, ZNF644, TULP3, MRPL47, RAB42, C12orf56, DNAJC5B, FZD4, LCN1, MVB12B, IQCB1, PRCD, AFG1L, TCIRG1, CFB, SLC4A8, ATP6V0A2, RASGRF1, COMMD6, C1QTNF9B,
USH2A, ZC3H11A, PCMTD1, IGF1, SRBD1, CERKL, ICAM1, CRYGS, DTWD2, PLIN2, UFSP2, AFAP1, WHRN, TSPAN12, HMX3, ELOVL4, CPNE1, AQP4, PCARE, BBS5, PRIMPOL, SLC35B3, FGF2, XG, C2,
IMPDH1, C3, SLC4A11, PRDM5, FYCO1, TJP1, DMXL1, ST3GAL5, KERA, PAX6, CX3CR1, UBA6, PPP1R17, HSF4, OPA1, PLEKHA7, ACBD5, OSTM1, CNTF, GFAP, SH3BP4, CCL2, RAB8A, TIMM9, CRYBB3,
ST18, SOD2, PARL, MYO6, COL8A2, CCN2, SLC1A1, MAOA, CRYBB1, ADGRV1, SGF29, RBP7, RDH13, COL11A1, TGFB1, CTSD, NES, SYT5, ARL4C, PITX2, MERTK, B3GNT7, CISD2, ASB10, MLPH,
LUM, TBKBP1, GUCA1A, PRELP, PRPF31, RBM10, PDE6A, GRK1, ACE, CNTLN, ERAS, DNAH8, ISL2, RDH5, COL18A1, HNMT, PEX19, CAPN5, HACL1, RFTN1, EXOC6, ADAMTS10, AKT1, BEST2, TNF,
ALB, TUB, COCH, CNOT3, ABLIM1, MMP9, RAX, HMCES, TTC8, OAT, CLCN3, RIPK3, GALM, MMP1, GTF3A, POLR2B, ADGRA3, DCX, GPX1, BTBD3, CRP, GNB3, FLT1, FASLG, PITPNM3,
TMEM114, NOA1, TPP1, ATP5MC3, PTP4A2, MKKS, CYP26C1, THBS1, BBS4, CASP3, MUSTN1, BTAF1, IL27, BDNF, DLGAP1, DICER1, CD79A, IMPG2, BFSP2, HLA-B, BIRC6, HSPD1, SLC39A5, SKAP2, POLR2G,
BLID, ATP5MC1, ALG12, SST, EYS, SMARCA2, B3GAT3, XPOT, LDB2, PRPF4, ADAM9, PDZD7, DNAJC5, PITX3, CAPZB, MYL4, IKBKG, SLC1A3, SAG, EMC3, GPX5, PDIA5, IL17RC, GPX4, BMP4,
MXD3, KRT12, NF1, EMILIN2, SLC4A9, FN1, SYP, MMP2, ADAMTS9, ANGPTL7, PSMD1, NINL, IFT88, MNX1, PEX10, SLC2A14, ATP5MC2, MEGF6, ADCY10, PRPF6, SIX3, FILIP1L, IGHA2, GJD2, CCR2,
PLBD2, PARD6A, EMCN, CAV2, SUCNR1, PRG2, TIMM22, PTGDR, CAT, PEX5, AANAT, PRR4, CHST6, SKIC2, MARK3, GDNF, DCLK1, IGF2-AS, KIFC3, MYO10, GLUL, SNX10, ZBTB14, TMEM126A, TGFB2,
LYVE1, CPT1C, USP9X, MYOM1, TIMP1, MMP14, MEF2C, PIP5K1C, PAK5, EPHA2, RAB1A, TRPM1, TSPO, PITX1, RSAD2, PDC, NLRX1, HMOX2, AIFM1, LACRT, ANGPT2, COL15A1, PLCB4, SLC25A16, LIG3,
B4GALT7, NR2E1, NPHP4, IL15RA, TAS2R38, GJA3, CFHR3, SAP30, LTBP2, PGF, PRPH2, NDUFA1, PLCB2, COTL1, TGFBI, GFUS, CASP8, ACKR1, HSPG2, IMPG1, MIP, KDR, TLR4, TNNT1, LPAR3,
MIPEP, CRYBA2, ANO1, CHML, TXN, CDKN2B, HBA1, MYO5A, PPARG, LYPLAL1, ELOVL1, GCLM, NF2, APOE, POU4F1, LMLN, MFN1, KCNAB1, UBIAD1, PSTPIP1, CRYGB, EFNA4, CXCL1, ITIH2, SLC2A3,
BSND, COL2A1, GLUD2, LOXL1, FCHSD2, ZFYVE1, HBA2, SLC16A8, GJA8, DOCK5, CA4, SZRD1, SRSF9, HLX, DOCK2, CLEC6A, ARHGEF1, KCNC3, CAST, ADH5, WDR19, OR6B2, VRK2, COL11A2P1, COL11A2,
RHBDL1, ADORA3, USH1G, DNASE1L1, WTAP, MYL11, SLC38A5, CRYAB, FAM120A, CXCL9, GSTM5, SLC4A3, LAMA1, SAE1, RBMS1, MBP, ATP2B4, GPNMB, HIF1A, WNT8B, B3GLCT, TP53INP1, VSX1, PATJ, ICAM4,
LPCAT1, MAOB, TCERG1, LGALS9, BSG, TBC1D4, MFSD8, GLP1R, CLDN5, CYP4V2, RASSF3, NGB, NDUFS2, JCHAIN, TBK1, TNP1, LY96, ATP7B, MTHFR, THY1, SALL2, KIR2DL4, RAB27B, GUCA2A, MSN,
BEND3, GALK1, CST1, KCNV2, FES, ANGPT1, CST4, IL18, IL1B, PRKCQ, CFHR1, ACTR2, FBXO11, BBS2, DOCK4, LGALS1, ASGR1, NGF, NOTCH1, CDH3, UCHL3, ATP1B1, STAT3, OTX2, ATIC,
ATOH7, CD55, C5AR1, PRAMEF12, XK, MEIS2, UNC119, ANXA5, RAB27A, NOL9, LGR4, PROM1, ACADM, COL4A1, HLA-C, NCK1, GMDS, GCG, CLRN1, BBS1, MYO15A, GJA1, SLC39A8, KCNQ5, PDE6H,
CISD1, GNAT1, MYL12B, LHX2, SEPTIN7, CASP9, SERPINB9, SRSF5, BMP8B, ENO2, RDH8, COL8A1, TF, CACNA2D4, OCLN, CXCL10, DNTT, POMGNT1, SEC63, TNFRSF1B, LIMK2, SNRNP200, SIX1, RAB11A, PRG1,
NOCT, GSTA3, PAX2, ITGAD, ATP1A2, MVK, CD59, M6PR, CERK, UBC, PXDN, OCRL, NYX, VPS13D, TIMM8A, GAS7, VLDLR, ST14, OPN1LW, RORC, OPN1MW2, OPN1MW, BACE1, GK, AIF1,
NR0B1, G6PD, PDE5A, SLC38A8, SOX3, FRMD7, F9, GABRA3, F8, BLTP1, CDR1, MXD4, CNNM4, POLE, RGR, GABRD, NMNAT1, ARR3, PROKR2, OSCAR, IGLV3-9, HPRT1, ITGA2, PITPNM1, GNA15,
PROK2, GNA11, RD3, CHD7, MFRP, CACNA1F, ARL6IP5, HRH2, RASA1, FGF8, ERG, ENDOG, ANOS1, DRD4, GLB1, HSPA9, ALLC, TES, GC, RIPK1, SERPINA4, CASP7, APPL1, CBS, CASR,
FGFR1
